Transcription factor: ZNF175 (zinc finger protein 175)
Species: Homo sapiens
Database: ChEA3, GTEx co-expression library
Content: the 300 genes whose expression follows the factor's most closely across GTEx samples

Co-expressed genes (300):
ZNF549, SPIN3, CEP295, ZNF337, ZNF594, ZNF585A, ZNF596, ZFP30, ZNF461, USP45, ZFP37, ZSCAN30, ZSCAN12, TRIM52, ZBED8, ZNF493, ZSCAN26, ZNF37A, ZIK1, LUC7L3, CROCCP3, ZNF528, ZNF112, ZBTB26, ZNF382,
RPAP2, MCM3AP-AS1, ZNF253, ZNF235, ZNF286B, ZNF614, ZNF354C, PNISR, ZNF585B, PAXIP1, C2CD5, LRCH3, TAS2R14, ZNF225, CCDC66, ZNF132, TNRC6A, ZNF182, POGZ, ZNF660, ZNF347, LINC01772, ZNF420, ZNF566, ZNF510,
ZNF248, KMT2A, ZSCAN9, MGA, ZNF605, ZNF879, STARD4-AS1, ZNF606, CLK4, LINC00304, ALS2, ZNF780B, KPNA5, ZNF527, TSC1, RFXAP, ZNF567, GPALPP1, ZNF638, KIAA1614, MAP3K12, ZNF30, ZFP82, ZNF551, ZNF302,
NR2C1, ZBTB41, DFFB, ZNF793, ZNF37BP, MTCL2, ICE1, ZNF785, CAPRIN2, KLHL3, ZNF547, ZNF439, ZNF484, TLE2, ZNF776, GPATCH8, C20orf204, U2SURP, PGBD1, CCDC175, ZNF781, MTCL1, BICD1, RUNX1T1, PKD1,
EML5, MORN1, MICAL3, MIR4453HG, ZNF197, RBFOX2, POLR3F, BPTF, ZNF671, ZNF599, CASP8AP2, MED23, ADAM20P1, SYNE1, ZNF283, ZNF790, CEP120, KRIT1, SEC31B, PHC1, MTBP, TAS2R4, ACVR2B, PDE6C, ZNF221,
PRANCR, ZKSCAN7, ZNF418, PAXIP1-AS2, ZNF491, ERCC3, TMC2, ZNF251, ZNF582, TRMT9B, ZNF702P, HECTD4, ZNF441, CNPY1, ZNF519, ZNF568, ZNF767P, TUBE1, TIGD7, PCDHA2, ZNF286A, ZIC3, KIAA1586, XKR7, ZNF32-AS1,
VN1R1, CPLANE1, HNRNPA1L2, ZRANB2, DGCR8, MAB21L1, ZIC5, CPSF6, EN2, ZNF507, BARHL2, ANKS6, AGO3, RBFADN, ZBTB46, ZNF607, WSCD2, ZNF181, MLH3, EPM2AIP1, MTERF4, ZNF709, ZIC4, ZNF521, DMTF1,
LRRC74BNL, ZNF23, NISCH, SP4, DDX17, ZNF32-AS2, CEP290, FAM218A, DROSHA, CACNA1A, ZNF334, STRC, MIR124-1HG, GFOD3P, CRYGS, GABRA6, PPFIA4, WAC, ZNF75A, SLC35F4, GNPDA2, GOLGA8A, ARVCF, CCDC82, VSX1,
KCNK9, RBM4B, ZIC2, UNCX, CAPN10-DT, ZNF157, MDGA1, RNF146, TRMT11, HEATR6, MXD4, CELF1, PAXBP1, ZNF620, ZNF502, SNRNP70, MATCAP1, CHN2, ZNF532, RBM26, ZKSCAN8P1, TUBGCP4, MICAL2, CRTAM, RNF139-DT,
NEUROD1, CBLN1, TTC21B, ZNF45, ETV1, BRICD5, STAM-DT, ZFP2, ZNF177, ZNF285, TMEM266, RAPGEF6, ZNF445, VPS13C, EZH1, SKOR1, MAP3K7, TMEM145, ZNF721, GRM4, AKAIN1, NRXN3, LATS1, MPHOSPH9, CRAMP1,
PRR35, ZNF419, CCNP, ZNF540, PRRT2, USP48, SHF, PLCB4, TRANK1, BARHL1, KIN, RTL5, TIA1, MMP24, ZNF583, TMEM120B, SHISA8, MYT1, BIVM, TRIO, ZNF512, CDK13, TRIM3, NSD3, LAS1L,
ZNF471, TLX3, SMARCAD1, NEK9, SLC26A10P, ZNF451, RELN, CBLN3, TRIM67, BDP1, ZNF224, SEPTIN7P2, DGKE, REV1, ING3, WDR33, EDRF1, LINC00667, ZNF732, STXBP5L, LINC02054, ZNF569, RAD51-AS1, ZNF227, NCAM1-AS1
